Organism: Mus musculus
Source: miEAA, GO Annotations indirect mature

microRNAs (12):
mmu-miR-31-5p, mmu-miR-124-3p, mmu-miR-466d-5p, mmu-miR-466f, mmu-miR-489-3p, mmu-miR-203-3p, mmu-miR-675-5p, mmu-miR-150-5p, mmu-miR-466l-5p, mmu-miR-466k, mmu-miR-3102-5p, mmu-miR-466i-5p

microRNA set: neutrophil activation involved in immune response (GO:0002283)
